Organism: Rattus norvegicus
Source: miRDB v6.0
Method: targets predicted by MirTarget, scored from 50 to 100; a score above 80 is most likely real

Predicted targets, score 80 to 90 (2):
Arl5b, Prkx

Predicted targets, score 90 to 100 (1):
Dusp10

microRNA: rno-miR-450a-5p
